GO term: acetylcholine receptor activity
Species: Mus musculus
Database: Gene Ontology annotations
Description: Combining with an acetylcholine receptor ligand and transmitting the signal from one side of the membrane to the other to initiate a change in cell activity.
Identifier: GO:0015464
Parent terms: is a transmembrane signaling receptor activity; is a postsynaptic neurotransmitter receptor activity
Child terms with annotated genes: G protein-coupled acetylcholine receptor activity (5)
Aspect: molecular function
Evidence codes: IBA biological aspect of ancestor; IDA direct assay; IEA electronic annotation; IMP mutant phenotype; ISO sequence orthology; ISS sequence or structural similarity

Genes annotated directly (13):
- Chrnb3 (cholinergic receptor, nicotinic, beta polypeptide 3): contributes to, IBA
- Chrnb1 (cholinergic receptor nicotinic beta 1 subunit): contributes to, IEA; ISO
- Chrnb2 (cholinergic receptor nicotinic beta 2 subunit): enables, ISO
- Chrna6 (cholinergic receptor, nicotinic, alpha polypeptide 6): contributes to, IBA
- Chrnb4 (cholinergic receptor, nicotinic, beta polypeptide 4): enables, IEA; ISO
- Chrna7 (cholinergic receptor, nicotinic, alpha polypeptide 7): enables, IDA (part of acetylcholine receptor signaling pathway; occurs in brain) PMID:19230830; IEA; ISO
- Chrna3 (cholinergic receptor, nicotinic, alpha polypeptide 3): contributes to, IBA | enables, ISO
- Chrna2 (cholinergic receptor nicotinic alpha 2 subunit): contributes to, IBA | enables, IEA; ISO
- Chrna4 (cholinergic receptor, nicotinic, alpha polypeptide 4): contributes to, IDA PMID:12871652; IBA | enables, IEA; ISO
- Chrna1 (cholinergic receptor nicotinic alpha 1 subunit): contributes to, IDA PMID:8872460; IBA
- Anxa9 (annexin A9): enables, ISS; IEA; ISO
- Chrne (cholinergic receptor, nicotinic, epsilon polypeptide): enables, IMP (part of synaptic transmission, cholinergic; occurs in postsynaptic membrane) PMID:17325042
- Chrna5 (cholinergic receptor, nicotinic, alpha polypeptide 5): contributes to, IBA | enables, IEA; ISO

Further genes annotated to more specific terms (5):
Chrm3, Chrm5, Chrm4, Chrm1, Chrm2
